# SLC25A51

Organism: Homo sapiens
Source: miEAA, miRTarBase mature

microRNAs (25):
hsa-miR-1304-3p, hsa-miR-6764-5p, hsa-miR-6890-3p, hsa-miR-1307-3p, hsa-miR-498-5p, hsa-miR-4485-5p, hsa-miR-1281, hsa-miR-548z, hsa-miR-6778-3p, hsa-miR-215-5p, hsa-miR-4726-3p, hsa-miR-4284, hsa-miR-222-3p, hsa-miR-548bb-3p, hsa-miR-192-5p, hsa-miR-4638-5p, hsa-miR-548ac, hsa-miR-1915-3p, hsa-miR-643, hsa-miR-6722-5p, hsa-miR-6840-3p, hsa-miR-4772-3p, hsa-miR-548h-3p, hsa-miR-548d-3p, hsa-miR-6741-3p
